# Phenindamine H1-Antihistamine Action

Organism: Mus musculus
Source: PathWhiz, Enrichment Map gene sets
Note: members projected from human orthologs

Genes (8):
Itpr1, Gng2, Gnaq, Gnb1, Hrh1, Prkcb, Nfkb1, Plcb1

Identifier: PW062141
